Organism: Homo sapiens
Source: miEAA, GO Annotations indirect mature

microRNAs (30):
- hsa-miR-1304-3p
- hsa-miR-1307-3p
- hsa-miR-136-5p
- hsa-miR-155-5p
- hsa-miR-1915-3p
- hsa-miR-31-3p
- hsa-miR-3135b
- hsa-miR-3155a
- hsa-miR-3155b
- hsa-miR-3652
- hsa-miR-370-3p
- hsa-miR-4284
- hsa-miR-4423-5p
- hsa-miR-4430
- hsa-miR-4638-5p
- hsa-miR-4726-3p
- hsa-miR-4772-3p
- hsa-miR-4781-3p
- hsa-miR-484
- hsa-miR-6501-5p
- hsa-miR-652-3p
- hsa-miR-6722-5p
- hsa-miR-6741-3p
- hsa-miR-6764-5p
- hsa-miR-6838-3p
- hsa-miR-6840-3p
- hsa-miR-6890-3p
- hsa-miR-6893-3p
- hsa-miR-744-3p
- hsa-miR-7977

microRNA set: mitochondrial RNA catabolic process (GO:0000957)
